# HP_NEOPLASM_OF_THE_EYE

Organism: Homo sapiens
Source: MSigDB 2026.2.Hs, Human Phenotype Ontology

Neoplasm of the eye. A tumor (abnormal growth of tissue) of the eye. [https://orcid.org/0000-0002-0736-9199]

Members (41):
- AKT1 (AKT serine/threonine kinase 1)
- BAP1 (BRCA1 associated deubiquitinase 1)
- BRAF (B-Raf proto-oncogene, serine/threonine kinase)
- CCND1 (cyclin D1)
- CHEK2 (checkpoint kinase 2)
- DDB2 (damage specific DNA binding protein 2)
- DLST (dihydrolipoamide S-succinyltransferase)
- ERCC2 (ERCC excision repair 2, TFIIH core complex helicase subunit)
- ERCC3 (ERCC excision repair 3, TFIIH core complex helicase subunit)
- ERCC4 (ERCC excision repair 4, endonuclease catalytic subunit)
- ERCC5 (ERCC excision repair 5, endonuclease)
- FH (fumarate hydratase)
- IFNG (interferon gamma)
- KIF1B (kinesin family member 1B)
- KRT1 (keratin 1)
- KRT10 (keratin 10)
- MAX (MYC associated transcriptional regulator X)
- MBD4 (methyl-CpG binding domain 4, DNA glycosylase)
- MDH2 (malate dehydrogenase 2)
- MSH6 (mutS homolog 6)
- NDP (norrin cystine knot growth factor NDP)
- NF1 (neurofibromin 1)
- NF2 (NF2, moesin-ezrin-radixin like (MERLIN) tumor suppressor)
- PTEN (phosphatase and tensin homolog)
- RB1 (RB transcriptional corepressor 1)
- RET (ret proto-oncogene)
- SDHA (succinate dehydrogenase complex flavoprotein subunit A)
- SDHAF2 (succinate dehydrogenase complex assembly factor 2)
- SDHB (succinate dehydrogenase complex iron sulfur subunit B)
- SDHC (succinate dehydrogenase complex subunit C)
- SDHD (succinate dehydrogenase complex subunit D)
- SLC25A11 (solute carrier family 25 member 11)
- SPRED1 (sprouty related EVH1 domain containing 1)
- STK11 (serine/threonine kinase 11)
- TMEM127 (transmembrane protein 127)
- TP53 (tumor protein p53)
- TSC1 (TSC complex subunit 1)
- TSC2 (TSC complex subunit 2)
- VHL (von Hippel-Lindau tumor suppressor)
- XPA (XPA, DNA damage recognition and repair factor)
- XPC (XPC complex subunit, DNA damage recognition and repair factor)

Exact source: HP:0100012
